pyrroline-5-carboxylate reductase activity (GO:0004735)
Homo sapiens, miEAA, GO Annotations indirect mature

microRNAs (56):
- hsa-let-7b-5p
- hsa-let-7e-5p
- hsa-miR-1233-3p
- hsa-miR-1248
- hsa-miR-1253
- hsa-miR-129-1-3p
- hsa-miR-129-2-3p
- hsa-miR-2110
- hsa-miR-2355-5p
- hsa-miR-30a-5p
- hsa-miR-3150a-3p
- hsa-miR-3173-3p
- hsa-miR-34a-5p
- hsa-miR-3679-3p
- hsa-miR-377-5p
- hsa-miR-3912-5p
- hsa-miR-3919
- hsa-miR-4271
- hsa-miR-4300
- hsa-miR-431-5p
- hsa-miR-4468
- hsa-miR-450a-2-3p
- hsa-miR-4535
- hsa-miR-4690-3p
- hsa-miR-4725-3p
- hsa-miR-4776-5p
- hsa-miR-4797-5p
- hsa-miR-492
- hsa-miR-5007-5p
- hsa-miR-500b-3p
- hsa-miR-5591-5p
- hsa-miR-5685
- hsa-miR-6081
- hsa-miR-6086
- hsa-miR-6090
- hsa-miR-626
- hsa-miR-655-5p
- hsa-miR-659-5p
- hsa-miR-6726-5p
- hsa-miR-6763-5p
- hsa-miR-6773-3p
- hsa-miR-6780b-5p
- hsa-miR-6793-3p
- hsa-miR-6810-5p
- hsa-miR-6814-5p
- hsa-miR-6827-5p
- hsa-miR-6857-5p
- hsa-miR-6861-3p
- hsa-miR-6876-3p
- hsa-miR-6879-3p
- hsa-miR-6891-5p
- hsa-miR-920
- hsa-miR-924
- hsa-miR-92a-1-5p
- hsa-miR-92b-3p
- hsa-miR-940
